Organism: Mus musculus
Source: MSigDB 2026.2.Mm, Mammalian Phenotype Ontology

Members (69):
Tsc2 Kmt2d Gnpat Pitx3 Grin2b Adra2c Lrtm2 Elof1 Zzef1 B3galt2 Zfp521 Zfp715 Tac1 Lmtk3 Mysm1 P2rx7 Entpd1 Hdac4 Jup Tnf Adgrb2 Afm Hnf4g Fgf13 Slitrk1
Gad2 Wfs1 Rrp8 Arhgef10 Rnf180 Clvs1 Med18 Adad2 Slc12a6 Asxl1 St3gal4 Oprm1 Tph2 Csf1r Tafa2 Hgs Adcy2 Uchl1 Pianp Epc1 Parp8 Gpr156 Chst3 Slc18a2 Phf8
Arid1b Fam161a Qrfp Pcdh17 Mag Oprd1 Dntt Nos1 Elmod1 Slc24a3 Ncald Htr2c Pde1b Slitrk2 Cer1 Dgkh Ppp1r9b Mta3 Garem2

Gene set: MP_ABNORMAL_COPING_RESPONSE
altered ability to respond productively to a stressful situation or stimulus, or failure to seek pleasurable stimuli
Exact source: MP:0003062
